Gene set: foxl2
Organism: Homo sapiens
Source: Harmonizome dataset GeneRIF Biological Term Annotations
Set type: biological term
Association: gene-biological term associations from literature-supported statements describing functions of genes
Measurement: association by literature curation
forkhead box L2. This gene encodes a forkhead transcription factor. The protein contains a fork-head DNA-binding domain and may play a role in ovarian development and function. Mutations in this gene are a cause of blepharophimosis syndrome and premature ovarian failure 3. [provided by RefSeq, Jun 2009] (NCBI Entrez Gene Database, 668)

Genes (26):
- ESR1 (estrogen receptor 1)
- PTTG1 (PTTG1 regulator of sister chromatid separation, securin)
- FST (follistatin)
- WNT4 (Wnt family member 4)
- NOTCH1 (notch receptor 1)
- FOXL2 (forkhead box L2)
- CYP17A1 (cytochrome P450 family 17 subfamily A member 1)
- GDF9 (growth differentiation factor 9)
- FOXO1 (forkhead box O1)
- SIRT1 (sirtuin 1)
- SMAD3 (SMAD family member 3)
- GATA4 (GATA binding protein 4)
- PIAS1 (protein inhibitor of activated STAT 1)
- CLU (clusterin)
- STAR (steroidogenic acute regulatory protein)
- NOBOX (NOBOX oogenesis homeobox)
- SOX9 (SRY-box transcription factor 9)
- FSHB (follicle stimulating hormone subunit beta)
- UBE2I (ubiquitin conjugating enzyme E2 I)
- FOXP3 (forkhead box P3)
- RSPO1 (R-spondin 1)
- NR5A1 (nuclear receptor subfamily 5 group A member 1)
- CYP19A1 (cytochrome P450 family 19 subfamily A member 1)
- FOXD1 (forkhead box D1)
- INHBA (inhibin subunit beta A)
- PISRT1 (PISRT1 lncRNA)
